Organism: Homo sapiens
Source: DisGeNET, all sources
Class: Disease or Syndrome

Score 0.3 or more (8):
FLT3, HOXB9, KMT2A, NPM1, NUP98, RB1, TP53, DDX41

Score below 0.1, mostly text-mined (5):
JAK2, PVT1, SPI1, VENTX, MIRLET7C

Disease: Acute erythroleukemia
UMLS: C2930974
